Organism: Saccharomyces cerevisiae S288C
Source: Gene Ontology annotations
Aspect: biological process
Evidence codes: IEA electronic annotation; IGI genetic interaction; IMP mutant phenotype

Genes annotated directly (2):
- RSR1 (Ras family GTPase RSR1): involved in, IMP PMID:31411940; IEA
- SFH5 (Sfh5p): involved in, IGI with SEC8 PMID:19477927

GO term: regulation of establishment of cell polarity
Any process that modulates the frequency, rate or extent of establishment of cell polarity.
Identifier: GO:2000114
Synonyms: regulation of cell polarization
Parent terms: is a regulation of establishment or maintenance of cell polarity
Regulates: regulates establishment of cell polarity
